Disease: spondylocostal dysostosis 2
Species: Homo sapiens
Database: Rat Genome Database disease ontology annotations
Description: A spondylocostal dysostosis that has material basis in homozygous or compound heterozygous mutation in the MESP2 gene on chromosome 15q26.1.
Identifier: DOID:0112362
Synonyms: MESP2-RELATED CONDITION; SCDO2; spondylocostal dysostosis 2, autosomal recessive; spondylocostal dysostosis type 2
Parent terms: is a Spondylocostal Dysostosis, Autosomal Recessive
Evidence codes: IAGP association of genotype and phenotype

Genes annotated directly (1):
- MESP2 (mesoderm posterior bHLH transcription factor 2): IAGP from ClinVar; IAGP from OMIM; IAGP from ClinVar PMID:18485326; 4 more
